Gene list: creb1
Organism: Homo sapiens
Source: Harmonizome dataset GeneRIF Biological Term Annotations
Set type: biological term
Association: gene-biological term associations from literature-supported statements describing functions of genes
Measurement: association by literature curation
cAMP responsive element binding protein 1. This gene encodes a transcription factor that is a member of the leucine zipper family of DNA binding proteins. This protein binds as a homodimer to the cAMP-responsive element, an octameric palindrome. The protein is phosphorylated by several protein kinases, and induces transcription of genes in response to hormonal stimulation of the cAMP pathway. Alternate splicing of this gene results in two transcript variants encoding different isoforms. [provided by RefSeq, Jul 2008] (NCBI Entrez Gene Database, 1385)

Genes (38):
SP1, LYL1, LAPTM4B, SLC39A1, PRKCA, HDAC1, KCNJ6, SMN1, RELA, MEIS1, MIR182, MIR181B1, ACACA, MIR433, CCDC6, GNAS, PTGFR, MIR200B, NR3C1, BDNF, GSTP1, ABCB1, ATF2, RPS6KA5, IL10,
MAPK1, SRI, RARG, OPRM1, HBG1, CREB1, PLA2G4A, KDELR1, RPS6KA4, PTGS2, CXCL8, HOXA9, TGFB1
